TEX2 (Homo sapiens): relations recorded in curated interaction databases

TEX2 interacts with APP (BioGRID) [PMID 21832049]; ATP2A1 (BioGRID) [PMID 34079125]; ATP2A3 (BioGRID) [PMID 33961781]; BCAP31 (BioGRID) [PMID 34079125]; C3orf52 (BioGRID) [PMID 33961781]; CANX (IntAct/BioGRID) [PMID 29568061]; CFTR (IntAct) [PMID 36012204]; CKAP4 (BioGRID) [PMID 34079125]; COPE (BioGRID) [PMID 35271311]; DERL1 (BioGRID) [PMID 34079125]; DNAJC1 (BioGRID) [PMID 33957083]; DNAJC25 (BioGRID) [PMID 33957083]; DYNLT1 (BioGRID) [PMID 26638075]; EFNB2 (IntAct/BioGRID) [PMID 28514442]; EMD (BioGRID) [PMID 34079125]; F2RL1 (BioGRID) [PMID 33961781]; FAXC (BioGRID) [PMID 33961781]; FIS1 (BioGRID) [PMID 32877691]; FKBP8 (BioGRID) [PMID 32877691]; GJD3 (BioGRID) [PMID 34079125]; GSK3A (BioGRID) [PMID 36779422]; GSK3B (BioGRID) [PMID 36779422]; HSD17B11 (BioGRID) [PMID 34079125]; HSD3B7 (BioGRID) [PMID 34079125]; IFITM3 (BioGRID) [PMID 34709727].
TEX2 interacts with KIF14 (BioGRID) [PMID 31586073]; LAMP2 (BioGRID) [PMID 34079125]; LMAN1 (BioGRID) [PMID 34079125]; LNPK (BioGRID) [PMID 34079125]; LRRC59 (BioGRID) [PMID 34079125]; MARCHF1 (BioGRID) [PMID 33961781]; MRAP2 (IntAct/BioGRID) [PMID 28514442, 33961781]; MYC (IntAct) [PMID 21150319]; NUP155 (BioGRID) [PMID 34079125]; OR10H2 (BioGRID) [PMID 33961781]; OTULINL (BioGRID) [PMID 31056421]; PFN1 (BioGRID) [PMID 34079125]; PTPN1 (BioGRID) [PMID 32877691]; PXMP2 (BioGRID) [PMID 34079125]; RAB11A (BioGRID) [PMID 34079125]; RAB35 (BioGRID) [PMID 34079125]; RAB3B (BioGRID) [PMID 34079125]; RAB4A (BioGRID) [PMID 34079125]; RAB5A (BioGRID) [PMID 34079125]; RAB7A (BioGRID) [PMID 34432599]; RAB9A (BioGRID) [PMID 34079125]; REEP5 (BioGRID) [PMID 34079125]; RHBDD1 (BioGRID) [PMID 31177093]; RHOA (BioGRID) [PMID 31871319]; RHOT2 (BioGRID) [PMID 32877691].
TEX2 interacts with RND2 (BioGRID) [PMID 31871319]; RPN1 (BioGRID) [PMID 34079125]; RTN3 (BioGRID) [PMID 33961781]; RTN4 (BioGRID) [PMID 33961781, 35271311]; SDC2 (BioGRID) [PMID 33961781]; SEC61B (BioGRID) [PMID 34079125]; SEC62 (BioGRID) [PMID 34079125]; SFN (IntAct/BioGRID) [PMID 36931259]; SLC25A46 (BioGRID) [PMID 32877691]; SLC6A15 (IntAct/BioGRID) [PMID 28514442, 33961781]; SLC6A20 (BioGRID) [PMID 33961781]; SSR1 (BioGRID) [PMID 34079125]; ST7 (BioGRID) [PMID 29395067]; STIM1 (BioGRID) [PMID 34079125]; STX4 (BioGRID) [PMID 34079125]; STX7 (BioGRID) [PMID 34079125]; SYNE3 (BioGRID) [PMID 34079125]; TAF15 (BioGRID) [PMID 29884807]; TCTE1 (IntAct) [PMID 26638075]; TMEM216 (IntAct/BioGRID) [PMID 26638075]; TMPO (BioGRID) [PMID 34079125]; TMPRSS4 (BioGRID) [PMID 34709727]; TMT1A (BioGRID) [PMID 34079125]; TOMM20 (IntAct/BioGRID) [PMID 29568061]; TRIM25 (BioGRID) [PMID 29117863].
TEX2 interacts with TRIM67 (BioGRID) [PMID 36215168]; VAPA (BioGRID) [PMID 35271311]; VIM (BioGRID) [PMID 34079125]; VIRMA (BioGRID) [PMID 29507755]; VPS33B (BioGRID) [PMID 29778605]; YWHAH (IntAct/BioGRID) [PMID 36931259]; YWHAZ (BioGRID) [PMID 36931259].